# regulation of glycoprotein biosynthetic process

Organism: Caenorhabditis elegans
Source: Gene Ontology annotations
Aspect: biological process
Evidence codes: IBA biological aspect of ancestor

Any process that modulates the rate, frequency, or extent of the chemical reactions and pathways resulting in the formation of a glycoprotein, a protein that contains covalently bound glycose (i.e. monosaccharide) residues; the glycose occurs most commonly as oligosaccharide or fairly small polysaccharide but occasionally as monosaccharide.

Genes annotated directly (1):
- F56A8.9 (CAB39 protein): involved in, IBA

Further genes annotated to more specific terms (3):
mig-23, oga-1, itm-2

Identifier: GO:0010559
Parent terms: is a regulation of macromolecule biosynthetic process; is a regulation of glycoprotein metabolic process
Regulates: regulates glycoprotein biosynthetic process
Child terms with annotated genes: positive regulation of glycoprotein biosynthetic process (1); negative regulation of glycoprotein biosynthetic process (2); regulation of amyloid precursor protein biosynthetic process (1)
